CEBPB (CCAAT enhancer binding protein beta)
Homo sapiens, ChEA3 tissue library, breast

Content: genes co-expressed with the factor in samples of this tissue

Co-expressed genes (300):
CEBPD, FAM20C, FTH1, CDC42EP5, MEX3D, C11orf96, RELB, PHC2, BBC3, BRI3, AC234582.1, TNFAIP2, RASD1, H1-10, PDLIM4, IER5L, MEDAG, TMEM51, CSNK1G2, TLNRD1, PIM3, TRIM47, DAPK3, ZNF787, CHCHD10,
PLIN2, C1orf122, NR2F6, RPL7P1, HES4, TPRA1, GNA11, SDF4, TACSTD2, CDC42EP1, MAFG, DDIT4, KRT23, CTU1, MGAT4B, SH3PXD2B, SBNO2, TIMP1, YBX3, SELENOM, TMEM238, TSPO, AC234582.2, GAS1, COL6A2,
BCL3, TICAM1, TNFRSF1A, CCDC71L, SAT1, NR1H2, MMP3, SAA1, IRX1, CXCL16, WFDC2, GPX1, SPHK1, IFITM3, SAA2, CITED4, KLK6, SLC34A2, BBLN, FAM89B, ADAMTS4, GIPC1, NEURL3, PPP1R14B, TMEM158,
SERPINA3, SECTM1, SCARF2, FOSL2, TYMP, MIDN, PXDC1, NNMT, IL34, RPS6KA2, HOMER3, STK11, PLEKHM2, FSCN1, CSNK1E, TWIST2, LIF, IRF2BPL, ITPRIP, KRT7, SH3GL1, ZNF579, PGLS, MMP14, DAZAP1,
UBXN6, TPGS1, UNC5B, ZYX, DLGAP4, CCL7, A4GALT, RBPMS, IL32, RPL18A, ZNF865, FBXW5, TLR2, ATP6V0C, FAM174C, CRISPLD2, PID1, SRPX2, TSR3, FBXO32, AKR1C1, MELTF, C1RL, CD276, MMP2,
ZBTB7A, GMDS, NCK2, INAFM1, VWA1, UBTD1, PDGFRA, MZT2B, CCDC85B, MYPOP, MGAT1, SQSTM1, TNFRSF12A, NFKBIE, MKNK2, ZSWIM4, GDF15, PROM1, RFX8, BBOX1, RTL8C, CHST7, ZNF598, PPP2R5B, CCDC124,
CLEC11A, RCN3, WTAP, RHOQ, CCL2, ZFP36L1, FAM114A1, GFPT2, TNIP1, SOSTDC1, CLIP2, MMP7, TMEM165, IFNGR2, ZNF524, COL6A1, PRR7, CYGB, FPGS, NANOS1, IER5, ZNF358, RP11-65B7.2, ENDOG, LEMD2,
LTF, LY6E, DEFB1, EMILIN1, PGF, TTYH3, KDM6B, COLGALT1, LTBR, SCAND1, FAM219A, PLAUR, CHPF, NADK, SCAF1, SLC25A37, STAT3, TMEM250, FADS3, SIRT6, MFGE8, CD163, CFTR, SRPX, RNH1,
PI3, FBXL15, TOM1, AGTRAP, ITPRIPL2, PDLIM7, NICOL1, VASP, CCL28, JOSD2, CXCL6, SPON1, FJX1, SPON2, MT1X, SSBP4, KLHL21, SHB, ETHE1, NDRG2, SPSB1, C1R, FNDC4, INF2, P4HA3,
PCDH8, CBARP, ALKBH7, VAT1, ADM, IRS2, KLK10, FSTL3, NFIL3, ANKRD9, FOXI1, MICOS10-NBL1, MIF, LIMK1, VEGFA, ARHGDIA, TSC22D4, TMEM256-PLSCR3, ETS2, CA3, NOXO1, RAB24, HS3ST2, NID1, PRSS8,
VSIG4, RBM15B, ADAMTS2, TRIOBP, KLK7, PDGFRB, RPTN, ABHD17A, PLEKHA4, MPG, ARL4C, CYBA, CLCF1, MYDGF, MBD3, CD63, KLK8, GABRP, GREM1, MESP1, FRMD8, PANX2, FUOM, TTC9, TOLLIP,
WASF2, RAB43, NCOA7, RPL18, SLX9, BHLHE41, FAM43A, PRRX2, VPS37B, KLK5, ATP5F1D, NGFR, ICAM1, TMEM265, TAGLN, MIA, UPP1, RCAN1, B4GALT2, ACSL1, TMEM160, RAB11B, COL4A2, DOHH, ABL1
